Structure: SM1L.a
Species: Caenorhabditis elegans
Database: Alliance of Genome Resources curated wild-type expression
Description: post-embryonic cell of pedigree SM1L.a
Identifier: WBbt:0007284
Parent terms: is a post-embryonic cell

Genes expressed here (1):
- dig-1 (Mesocentin): (Nematoda Life Stage, in situ reporter) PMID:16887823
